Organism: Xenopus tropicalis
Source: Alliance of Genome Resources disease annotations
Evidence codes: IEA electronic annotation

Associated genes (1):
- mns1 (meiosis specific nuclear structural 1): implicated via orthology, IEA based on MNS1 (Hsa)

Disease: visceral heterotaxy 9
A visceral heterotaxy that is characterized by randomization of organ laterality, resulting in defects such as situs inversus and dextrocardia and that has material basis in homozygous mutation in the MNS1 gene on chromosome 15q21.
Identifier: DOID:0051023
Synonyms: autosomal visceral heterotaxy-9 with male infertility; HTX9; Visceral Heterotaxy 9, Autosomal
Parent terms: is a autosomal recessive disease; is a male infertility; is a Visceroatrial Heterotaxy, Autosomal Recessive
